# FLUANISONE

Organism: Homo sapiens
Source: Probes & Drugs

Targets (10):
- HTR2A (5-hydroxytryptamine receptor 2A): biochemical pActivity 7.28
- ADRA1A (adrenoceptor alpha 1A): biochemical pActivity 9.06
- POLB (DNA polymerase beta): biochemical pActivity 4.05
- ADRA1B (adrenoceptor alpha 1B): biochemical pActivity 9.06
- ADRA1D (adrenoceptor alpha 1D): biochemical pActivity 9.06
- HTR1A (5-hydroxytryptamine receptor 1A): biochemical pActivity 9.0
- DRD2 (dopamine receptor D2): inhibitor; biochemical pActivity 8.42
- HTR2C (5-hydroxytryptamine receptor 2C): biochemical pActivity 7.28
- DRD1 (dopamine receptor D1): biochemical pActivity 6.1
- HTR2B (5-hydroxytryptamine receptor 2B): biochemical pActivity 7.28
